Organism: Homo sapiens
Source: Alliance of Genome Resources disease annotations
Evidence codes: IEA electronic annotation

Associated genes (2):
- SCNN1B (sodium channel epithelial 1 subunit beta): implicated via orthology, IEA based on Scnn1b (Mmu)
- SCNN1G (sodium channel epithelial 1 subunit gamma): implicated via orthology, IEA based on Scnn1g (Mmu)

Disease: autosomal recessive pseudohypoaldosteronism type 1
A pseudohypoaldosteronism characterized by enal salt wasting and high concentrations of sodium in sweat, stool, and saliva that has material basis in homozygous or compound heterozygous mutation in any one of 3 genes encoding subunits of the epithelial sodium channel (ENaC): SCNN1A, SCNN1B, or SCNN1G.
Identifier: DOID:0060854
Synonyms: autosomal recessive PHA 1; autosomal recessive pseudohypoaldosteronism type I; PHA1B; recessive pseudohypoaldosteronism type I
Parent terms: is a autosomal recessive disease; is a pseudohypoaldosteronism
